GO term: positive regulation of inflammatory response to wounding
Species: Homo sapiens
Database: Gene Ontology annotations
Description: Any process that activates or increases the frequency, rate or extent of the inflammatory response to wounding.
Identifier: GO:0106016
Parent terms: is a positive regulation of inflammatory response; is a regulation of inflammatory response to wounding; is a positive regulation of response to wounding
Regulates: positively regulates inflammatory response to wounding
Aspect: biological process
Evidence codes: IEA electronic annotation; ISS sequence or structural similarity

Genes annotated directly (4):
- CD24 (CD24 molecule): involved in, IEA
- GRN (granulin precursor): involved in, ISS; IEA
- MDK (midkine): involved in, ISS; IEA
- MIR21 (microRNA 21): involved in, ISS
